Fibroblast Kidney Mouse
Mus musculus, Enrichr library CellMarker 2024

Set type: marker genes of a cell type
Resource: http://bio-bigdata.hrbmu.edu.cn/CellMarker/

Genes (75):
Tnfrsf1b, Mcub, Cytip, Ccdc88a, Ifi30, Clec12a, Irf7, Hck, Nr4a1, LGALS13, Mpeg1, Pdgfrb, Tmcc1, Tppp3, Ace, Lyn, Colec11, Napsa, Fgr, Sat1, Lrp1, Lum, Naaa, Eno3, Filip1l,
Flna, Gpr141, Ifitm3, Samhd1, Cyrib, Cyria, Rap1a, Fn1, Ucp2, Ptpn6, Ccl19, Ap1s2, Ddr2, Cd300a, Msn, Psap, Stk10, F13a1, Prkcd, Cxcl12, Pitpna, Nr2f6, Itgal, Nadk, Nt5e,
Ptpn1, Tgfb1, Plbd1, Arl5c, Gm2a, Col1a1, Gsn, Lgals3, Mob1a, Dcn, Psma7, Pdgfra, Serpinb10, S100a4, Apoe, Tgfbi, Col3a1, Cd300e, Gngt2, Lst1, Treml4, Clec10a, Pip4k2a, Hfe, Ccr2
